# phosphatidylserine biosynthesis I

Organism: Homo sapiens
Source: Biocyc, Enrichment Map gene sets

Genes (1):
- PTDSS1 (phosphatidylserine synthase 1)

Identifier: PWY-7501
